# RESCINNAMINE

Organism: Homo sapiens
Source: DGIdb

Targets (5):
- ACE (angiotensin I converting enzyme): TEND, TTD, TdgClinicalTrial
- SLC18A2 (solute carrier family 18 member A2): inhibitor; ChEMBL
- GMNN (geminin DNA replication inhibitor): DTC
- EHMT2 (euchromatic histone lysine methyltransferase 2): DTC
- KDM4A (lysine demethylase 4A): DTC
